GO term: autolysosome lumen
Species: Homo sapiens
Database: Gene Ontology annotations
Description: The volume that is enclosed within the autolysosome single-membrane.
Identifier: GO:0120282
Parent terms: is a vacuolar lumen; part of autolysosome
Aspect: cellular component
Evidence codes: IEA electronic annotation

Genes annotated directly (1):
- GAA (alpha glucosidase): is active in, IEA
